Gene list: Metabolic myopathy
Species: Homo sapiens
Database: Enrichr library DisGeNET
Set type: genes associated with a disease
Resource: https://www.disgenet.org

Genes (12):
MGAM, SI, AMPD1, MADD, SRA1, APRT, PYGM, CHD7, DMD, EIF3K, PGAM2, ENO3
